Organism: Homo sapiens
Source: miEAA, miRPathDB Reactome mature

microRNAs (18):
- hsa-miR-5584-3p
- hsa-miR-195-5p
- hsa-miR-6759-5p
- hsa-miR-103a-3p
- hsa-miR-92a-3p
- hsa-miR-5693
- hsa-miR-513b-3p
- hsa-miR-1260b
- hsa-miR-200c-3p
- hsa-miR-135a-5p
- hsa-miR-423-3p
- hsa-miR-652-3p
- hsa-miR-16-5p
- hsa-miR-564
- hsa-miR-15a-5p
- hsa-miR-155-5p
- hsa-miR-34a-5p
- hsa-miR-106a-5p

microRNA set: Factors involved in megakaryocyte development and platelet production
